Organism: Danio rerio
Source: Gene Ontology annotations
Aspect: biological process
Evidence codes: IEA electronic annotation

Genes annotated directly (2):
- zgc:103559 (zgc:103559): involved in, IEA
- allc (allantoicase): involved in, IEA

GO term: allantoin catabolic process
The chemical reactions and pathways resulting in the breakdown of allantoin, (2,5-dioxo-4-imidazolidinyl)urea.
Identifier: GO:0000256
Synonyms: allantoin assimilation; allantoin breakdown; allantoin catabolism; allantoin degradation
Parent terms: is a allantoin metabolic process; is a catabolic process
